Organism: Homo sapiens
Source: Human Reference Atlas ASCT+B tables
Organ: thymus
References: https://doi.org/10.1126/science.aay3224; Pearse G. Normal structure, function and histology of the thymus. Toxicol Pathol. 2006;34(5):504-14. doi: 10.1080/01926230600865549. PMID: 17067941.; https://doi.org/10.1080/01926230600865549; https://doi.org/10.3791/50951; https://doi.org/10.1038/nature03886.

Gene markers (10):
CALML5, DEFB1, KRT19, KRT6A, LYD, PERP, S100A9, SFN, SLP1, SPINK5

Protein markers (7):
- CD45-
- CDR2-
- EpCAM(hi)
- Involucrin+
- KRT10+
- SOX2+
- TSLP+

Cell type: medullary thymic epithelial cell type 3, thymus
Located in: thymus epithelium; Hassall's corpuscle
